Neurotrophin-4 (NTF4)
Therapeutic Target Database, literature-reported target

Gene: NTF4
Synonyms: Neutrophic factor 4; Neurotrophin5; Neurotrophin4; Neurotrophin-5; NTF5; NT4; NT-5; NT-4
Class: Growth factor
Function: Target-derived survival factor for peripheral sensory sympathetic neurons.

Drugs by highest clinical status
Terminated: ReN-1826 (inhibitor)
